# allyl-alcohol dehydrogenase activity

Organism: Arabidopsis thaliana
Source: Gene Ontology annotations
Aspect: molecular function
Evidence codes: IEA electronic annotation

Catalysis of the reaction: allyl alcohol + NADP+ = acrolein + H+ + NADPH.

Genes annotated directly (1):
- ChlAKR (NAD(P)-linked oxidoreductase superfamily protein): enables, IEA

Identifier: GO:0047655
Parent terms: is a oxidoreductase activity, acting on the CH-OH group of donors, NAD or NADP as acceptor
